# PMC10573127__F3

Organism: Homo sapiens
Source: Harmonizome dataset PFOCR Pathway Figure Associations 2024
Set type: pathway
Association: protein-pathway associations extracted from figures in published literature
Measurement: association by literature curation

Secretory cell (SC) differentiation programs (Pathway Figure Optical Character Recognition, )

Genes (24):
- AGR2 (anterior gradient 2, protein disulphide isomerase family member)
- AQP5 (aquaporin 5)
- CFTR (CF transmembrane conductance regulator)
- CLCA1 (chloride channel accessory 1)
- FOXA2 (forkhead box A2)
- FOXA3 (forkhead box A3)
- FOXM1 (forkhead box M1)
- GMNC (geminin coiled-coil domain containing)
- IL13 (interleukin 13)
- KLF4 (KLF transcription factor 4)
- KLF5 (KLF transcription factor 5)
- MCIDAS (multiciliate differentiation and DNA synthesis associated cell cycle protein)
- MUC15 (mucin 15, cell surface associated)
- MUC5AC (mucin 5AC, oligomeric mucus/gel-forming)
- MYCL (MYCL proto-oncogene, bHLH transcription factor)
- PTGER3 (prostaglandin E receptor 3)
- RUNX2 (RUNX family transcription factor 2)
- SCGB1A1 (secretoglobin family 1A member 1)
- SCNN1B (sodium channel epithelial 1 subunit beta)
- SCNN1G (sodium channel epithelial 1 subunit gamma)
- SFTPA1 (surfactant protein A1)
- SFTPB (surfactant protein B)
- SFTPD (surfactant protein D)
- SPDEF (SAM pointed domain containing ETS transcription factor)

Study: PMC10573127
Link: https://pfocr.wikipathways.org/figures/PMC10573127__F3.html
